Organism: Homo sapiens
Source: ChEA3 tissue library, endocrine glands
Content: genes co-expressed with the factor in samples of this tissue

Co-expressed genes (300):
PPP1R15A, POFUT2, ZNF787, ODC1, NEU1, MXD1, ILRUN, WDR49, ZNF300, ELL, ZFYVE1, DOHH, RNF114, PPM1AP1, MEX3C, ADCY10, LAMP2, CLCF1, ZNF35, KYAT1, PPT1, ZNF878, RLF, ARL5B, ZNF473,
TRMT61A, AKAP17BP, USP36, SLC35A2, OVGP1, TFAP2E, MTND5P26, MEX3D, M6PR, TET3, PEA15, HMGB1P14, NFKBIB, RP11-14I17.1, TUFT1, RAB8B, LRRC66, WNT16, ADNP2, MIA, MAP3K19, GLA, MAGEA2, THAP12P3, MTND4P32,
MARK2P17, LSMEM1, SLC3A2, TAF9, ATG14, NUP58, ARL13B, RPL21P121, CBL, GEM, B3GNT5, AOC2, GBA1, ZNF670, LINGO3, KPNA4, CTD-2540L5.9, ZSWIM4, GPR3, SEC61A2, PI4K2A, LYPD1, YBX1, SOCS4, AKT1S1,
HEXB, AC004980.10, LY96, ZBTB11, TBC1D22B, KLHL26, CAVIN1, SLC7A5P2, CTD-2410N18.5, ELK1, MTPN, ZNF887P, RP11-392O18.2, MAGEA2B, RBM24, CDK2, CD300LB, RRAGD, RPL12P24, C2orf66, RP11-753G20.2, RCOR1, CTD-2561J22.2, DLX2, TLCD3A,
ATP6V0D1, RASAL2, ADAM11, CABLES2, SGPP1, ZNF441, E2F1, CTB-16J4.1, MCM7, RELT, SIRT1, SHOX2, VGF, PLAGL2, RPL7AP65, CHRM4, MARK2P8, MAGEA3, ZNF317, PNRC2, GPC5, AC009541.1, HES4, SPATA31F1, RBM27,
YES1, ALKBH1, FOXD1, NFIL3, TCF24, FERMT2, YWHAG, CSAG1, MEX3B, ARL8B, HNRNPK, CDC42, TOR1B, SACK1G, NEMP1, APC2, MAFG, HIF1A, MTATP6P19, ZNF433, RP11-1070B7.2, MYSM1, TNPO2, ZNF654, ZNF844,
NUFIP2, SMCR8, TMEM38B, GJC2, CBARP, CELF1, PLD6, MAGEC2, OVOL3, ATP6V0E1, OSTM1, CCNT1, PUM1, RRN3, FREY1, SLC19A2, EAF1, RNF185, THOC6, COX6A1P2, SNAI1, PNRC2P1, LRTM3, TNFSF9, PPP2R2A,
ZNF367, LCORL, SCML1, PLEKHF2, CBX5P1, RFX1, GNL2, CFHR3, PRNP, DYRK3, TMBIM6, AC079325.5, IFRD1, MAP7D2, CCDC17, CEND1, AC002075.3, DDX6, MEP1B, FBXO33, HSPH1, RP4-814D15.1, MAD2L2, AP5Z1, CD164,
CD300C, ADAM21, ETF1, SNX8, DRC2, ZNF155, PVRIG2P, GALR2, NCR3LG1, TEX10, AL365181.1, BRI3, POU4F3, POLR3D, PAGE2, C4orf46, CHD1, RSPH4A, ADAM20, PSORS1C1, HDGFL1, MAGEA12, RP11-575G13.2, ATP5PD, KLHL15,
RBM48P1, CALCR, CDK5R1, CH507-236L23.2, CH507-338C24.2, ZFTRAF1, CLDN19, RBM15, CDH24, ZNF324, ULBP3, VPS18, RP11-468O2.1, RP11-393I2.2, VCX3A, C9orf153, PTGS2, PLSCR2, RP11-18B3.2, DVL2, RPS2P1, VCPKMT, ZNF207, DMRTA1, CSAG4,
PAQR3, PNP, ASPHD1, GPNMB, YTHDF2, GAS2L3, DPPA2P2, CTD-2114J12.1, ZSCAN20, TMEM59L, GHC-602D8.2, TRPC4, ZNF695, GAD2, RP11-45M22.4, TWSG1, OR2L1P, KLF10, SLC7A5P1, CTNS, KRASP1, MTAPP1, MIPEPP1, THAP1, QSOX2,
GPRC5C, AC004985.12, RP11-382M14.1, HASPIN, CDKN2AIP, H1-10, MTCYBP32, ZFYVE26, FTH1P15, BATF3, TRPM7, POM121, PSEN1, RHEB, CTBP2P8, PRPF38A, TAF5, CERS1, AC009022.1, LRRC8E, TRIM62, FAM53C, DUSP8, RP11-529H22.1, OR11M1P

Transcription factor: ERF (ETS2 repressor factor)
